GO term: negative regulation of monocyte differentiation
Species: Bos taurus
Database: Gene Ontology annotations
Description: Any process that stops, prevents, or reduces the frequency, rate or extent of monocyte differentiation.
Identifier: GO:0045656
Synonyms: down regulation of monocyte differentiation; down-regulation of monocyte differentiation; downregulation of monocyte differentiation
Parent terms: is a negative regulation of myeloid leukocyte differentiation; is a regulation of monocyte differentiation
Regulates: negatively regulates monocyte differentiation
Aspect: biological process
Evidence codes: IEA electronic annotation; ISS sequence or structural similarity

Genes annotated directly (3):
- APCS (amyloid P component, serum): involved in, IEA
- HOXA7 (homeobox A7): involved in, IEA
- MYC (MYC proto-oncogene, bHLH transcription factor): involved in, ISS; IEA
